cherubism 1
Xenopus tropicalis, Alliance of Genome Resources disease annotations

A cherubism that has material basis in heterozygous mutation in the SH3BP2 gene on chromosome 4p16.3.

Identifier: DOID:1856
Synonyms: CRBM; SH3BP2-RELATED DISORDER
Parent terms: is a autosomal dominant disease; is a cherubism
Evidence codes: IEA electronic annotation

Associated genes (1):
- sh3bp2 (SH3-domain binding protein 2): implicated via orthology, IEA based on SH3BP2 (Hsa), Sh3bp2 (Mmu)
